# Failure to Thrive

Organism: Homo sapiens
Source: Enrichr library DisGeNET
Set type: genes associated with a disease
Resource: https://www.disgenet.org

Genes (72):
- MED18 (mediator complex subunit 18)
- TBCE (tubulin folding cofactor E)
- IGF2 (insulin like growth factor 2)
- IGF1 (insulin like growth factor 1)
- DHCR7 (7-dehydrocholesterol reductase)
- GRB10 (growth factor receptor bound protein 10)
- SDS (serine dehydratase)
- SAR1B (secretion associated Ras related GTPase 1B)
- PAX7 (paired box 7)
- STAT5B (signal transducer and activator of transcription 5B)
- CSH2 (chorionic somatomammotropin hormone 2)
- RAG2 (recombination activating 2)
- NOD2 (nucleotide binding oligomerization domain containing 2)
- IL6 (interleukin 6)
- MRC1 (mannose receptor C-type 1)
- CCDC8 (coiled-coil domain containing 8 subunit of 3M complex)
- MYC (MYC proto-oncogene, bHLH transcription factor)
- CENPT (centromere protein T)
- IL2RG (interleukin 2 receptor subunit gamma)
- MPV17 (mitochondrial inner membrane protein MPV17)
- WDR20 (WD repeat domain 20)
- RBFOX2 (RNA binding fox-1 homolog 2)
- MKRN3 (makorin ring finger protein 3)
- IGFALS (insulin like growth factor binding protein acid labile subunit)
- ERCC6 (ERCC excision repair 6, chromatin remodeling factor)
- REN (renin)
- BRF1 (BRF1 general transcription factor IIIB subunit)
- NR3C1 (nuclear receptor subfamily 3 group C member 1)
- CUL7 (cullin 7)
- IGF1R (insulin like growth factor 1 receptor)
- HTC2 (hypertrichosis 2 (generalized, congenital))
- WAS (WASP actin nucleation promoting factor)
- APOB (apolipoprotein B)
- MRGPRF (MAS related GPR family member F)
- MSC (musculin)
- SURF1 (SURF1 cytochrome c oxidase assembly factor)
- NTN1 (netrin 1)
- KCNJ1 (potassium inwardly rectifying channel subfamily J member 1)
- PREPL (prolyl endopeptidase like)
- POU1F1 (POU class 1 homeobox 1)
- POLG (DNA polymerase gamma, catalytic subunit)
- PGBD3 (piggyBac transposable element derived 3)
- HIP1 (huntingtin interacting protein 1)
- NR4A1 (nuclear receptor subfamily 4 group A member 1)
- SOD1 (superoxide dismutase 1)
- IGHD (immunoglobulin heavy constant delta)
- IGFBP3 (insulin like growth factor binding protein 3)
- GH1 (growth hormone 1)
- CSH1 (chorionic somatomammotropin hormone 1)
- SLC4A1 (solute carrier family 4 member 1 (Diego blood group))
- ASXL3 (ASXL transcriptional regulator 3)
- GLI1 (GLI family zinc finger 1)
- GHR (growth hormone receptor)
- HMGA2 (high mobility group AT-hook 2)
- SCNN1G (sodium channel epithelial 1 subunit gamma)
- ALDOB (aldolase, fructose-bisphosphate B)
- PPP4R1 (protein phosphatase 4 regulatory subunit 1)
- TFPI (tissue factor pathway inhibitor)
- ABL1 (ABL proto-oncogene 1, non-receptor tyrosine kinase)
- RMRP (RNA component of mitochondrial RNA processing endoribonuclease)
- ICR1
- LEMD3 (LEM domain containing 3)
- PAFAH1B1 (platelet activating factor acetylhydrolase 1b regulatory subunit 1)
- ERCC1 (ERCC excision repair 1, endonuclease non-catalytic subunit)
- RFT1 (RFT1 glycolipid translocator homolog)
- SHOX (SHOX homeobox)
- LIG4 (DNA ligase 4)
- CSF2 (colony stimulating factor 2)
- CYP11B2 (cytochrome P450 family 11 subfamily B member 2)
- PROP1 (PROP paired-like homeobox 1)
- FGFR3 (fibroblast growth factor receptor 3)
- XRCC4 (X-ray repair cross complementing 4)
